SG in primary auditory cortex
Homo sapiens, Harmonizome dataset Allen Brain Atlas Prenatal Human Brain Tissue Gene Expression Profiles

Set type: tissue
Association: gene-tissue associations by differential expression of gene across tissues
Measurement: gene expression by microarray

High expression (1644):
LOC649305, SPINK5, IQCF2, PRAME, UGT2B28, FEM1B, SCNN1B, USP36, LOC642661, KLK8, PGF, HAO1, NELFA, HERC2P4, MS4A6A, DARS2, HHATL, GARIN2, DAPP1, LOC728470, ACVRL1, CD1E, DND1, PDZRN3, MARCO,
UGT2B17, ADRA1A, UGT2B7, ST6GALNAC3, XIRP2, COL15A1, NDNF, SCLT1, SAA1, LMO7DN, PGA3, FMOD, DICER1, FCER1A, INE1, LAX1, CCN5, CCR2, CPM, ASPN, LCLAT1, DDI2, SFN, AIM2, SIGLEC14,
ATP6V1G1, CYP1B1, POLE3, TNFRSF8, COL13A1, ADPGK, LOC642131, SPO11, PAGE5, SLC27A6, MYO7B, ZNF800, ENG, NFKBIZ, KIAA1210, CYP3A4, C7, CD28, DCX, ABCA9, ZNF136, RELN, MDM2, TTN, PXDNL,
MPP7, ALDH8A1, KHDC4, UGT2B11, NAT16, POMGNT2, CST7, RNF222, FBXL19-AS1, MS4A6E, HPGD, COL4A5, MTURN, USP30-AS1, CAVIN2, DISC1, ZNF846, KDM5A, UGT2B10, TSLIG2, CACNA1F, OR10A4, CES1, CEP112, MAGEA9,
NOSTRIN, ITIH2, TLR5, KIAA1143, AREL1, CDC42EP1, LUM, IL32, RAB37, BMP5, PDZK1, TFPI2, NFYC, DUSP1, FAM187B, MXRA5, KDM7A, UBE2G2, DDX17, SLC39A8, PRRX1, ZNF568, TMEM236, KERA, IL22RA1,
FRMD6, PCMTD1, HDHD5-AS1, GALR2, ISOC1, RHOQP3, RWDD1, HOXD9, PIAS2, IL17RE, C1QTNF7, CPED1, ZNF430, CCL2, ZBTB1, NCOA3, CYP3A5, CYP3A7, GZMH, CXCL8, ACACA, TOMM20L, IL15RA, OGN, PRAMEF7,
LYVE1, NOC2L, EMP1, SCML2, SCGB1D1, SP100, LGALS12, F13A1, ZNF100, C16orf96, F5, KCNA3, PALD1, SRPX2, KLHL41, ARHGAP29, ZNF160, IL1R1, ADAMTS17, ADGRF5, CHURC1, LINC00545, PGR, UCMA, ADORA2A-AS1,
RHEX, SMCHD1, PIEZO1, SAMD3, PLSCR4, GPX1, ALDH1A3, PIDD1, IGF2, SLCO5A1, S100A4, ASAP1-IT1, TBX3, B3GAT1-DT, RHD, SPOCD1, LRRN4CL, SMG1P1, SLC22A15, POTEA, LPAR6, TWIST1, APOBR, CGAS, YTHDC2,
PDE6A, ZNF493, SSX5, ZNF83, LAMB1, CAPN8, ZFC3H1, CCDC163, GOLGA6L1, CD93, PLA2G15, AWAT2, CMBL, CLLU1, ARHGEF35, SNORA70, AMIGO2, EMCN, ZMYM5, LILRB5, ITM2A, GIMAP7, SAR1A, ZNF22, P2RY1,
CTHRC1, CCDC186, AKR1C6P, TP63, FLI1, DUS1L, CLEC2B, AMOTL1, CCL13, DNASE1L3, DCAF8L2, ASB9, BTBD19, CACNA1A, IL18BP, CLDN11, INSM2, TGFBR3, BMP2, LINC00619, FOXC1, STEAP4, OLAH, ROR2, LOC388242,
TTC14, RASSF8, CD46, OLFM4, CD163, LOC284648, CCDC152, ZNF676, F2, ALDH1A1, SCGB1D2, LOC727799, FAM177B, XYLT2, TNNI2, VAMP5, EGFLAM, OR10G8, HBBP1, FKBP7, KIN, CRABP2, RHAG, HBD, ZCCHC10,
TBX18, MRPS22, FAM217A, PLD1, ANKRD36C, LOC389033, MAPT-AS1, LIMS1, ARL14EP, MRPL35, TBC1D4, LINC01205, ITIH5, MTPN, ZNF223, MRPS5, TMEM72, GPX7, LOC646050, ADAM12, CCNT2, DAB2, ACTRT1, PAPOLA, DEK,
TAS2R1, COL6A3, MCTP2, SULT1E1, TBX15, GABRQ, WFIKKN2, C1orf54, PXK, CLEC14A, SLC6A13, ZC3H6, COLEC12, VPS37A, LPAR1, ATP7B, MSI1, MPZL2, ARRDC4, ZNF354A, ABCA11P, ARL5A, CBX1, GNG11, VASH2,
NID2, LUC7L3, PPP1R14A, SPTBN5, WDTC1, DELEC1, ZNF431, FBN1, GSTCD, ZG16B, TNFRSF10A, ZNF260, CRIM1, COL3A1, ABCG2, ALDH1A2, PAQR6, CREB3L2, ATP10D, HCAR1, PBX2, SEC31B, SECTM1, FRYL, CXCL12,
TAF5L, PTPN11, EVA1B, DPT, COL12A1, PYCR2, CWC15, ATP5MC1P5, GZMA, STMP1, SELE, GRIP2, LCNL1, MRC1, SLC4A11, CARMN, CRX, SPMIP10, TMEM14EP, TNFSF10, FABP4, LOXL2, BTBD7, LAMA2, DCPH1,
SLC9A3, PHF6, GIMAP2, LPP, TANK, FAM124B, TGFB3, P2RY14, RESF1, IL1RAPL2, LOC171391, CLIC2, ESM1, DCST2, NKTR, AMBP, EDN3, PPIAL4A, GIMAP6, OR5H1, RBM18, THRAP3, RBM44, TNS1, SERPIND1,
GOLGA2P3Y, ADRA2B, CDC42EP5, ANXA13, DIO2, UACA, PHLDB2, GLYATL3, H3C15, USP51, TRIM34, EPHB4, PPM1F, RBP7, CGB2, HERC2P2, LOC642929, FLVCR2, FLJ37201, NRBP1, MYOC, CD70, OMD, CYSLTR1, FSTL5,
CD48, POLK, GDF5, TNN, LOC441728, OR3A3, GNB3, SLC40A1, GUCY2D, AGGF1, ERBB4, ZNF708, ICAM3, SERPINE1, WDR36, ZNF675, MOGAT2, CLUHP3, CNTNAP2, CTSK, PRH1, RGS18, SNTB2, CASP8, DEFB1,
ZNF550, TNFRSF6B, EIF3A, CAMP, ZNF680, EIF5A, PAPLN, AGTR1, HIC1, CCAR1, MRS2, TCL1A, TLR4, ST6GALNAC2, ZNF347, TMEM64, MTIF3, AGR2, WNK4, CD52, TMEM174, C16orf89, WHAMM, PURA, RXRA,
TMEM71, TMEM132C, DEFB126, ZC3H13, TIPARP, ZC3HC1, ABCA1, TOPORS, HERPUD1, ANKRD26, CRIPTO3, HIGD1B, HEMGN, SVIL, PCDH18, ALX3, LOC401052, PHC3, LAPTM4A, ZNF519, CD248, TSPAN8, ZNF496, OR9Q1, FAP,
JUN, ANKRD36B, PIK3R5, LAT, SCML1, PCDHGA2, KIAA1328, GAS2, RMP64, PLA2R1, SIGLEC17P, NDUFA6, NAT8B, DNAJC3, HBG1, TDRD1, SLC22A10, GBP2, ZNF252P, PXYLP1, LOC732272, USP47, LXN, FGR, ANGPTL7,
TMEM255B, CLCF1, LENG9, PABPC4L, APOO, PPIG, H3-5, CCDC178, SLC26A2, GIMAP8, FN1, RAB42, CLECL1, CEMIP, GIMAP5, F10, LOC100286946, ZNF644, DNAJB14, SOX7, CPNE9, GTSF1, C17orf107, CCDC192, DYNLL2,
ARFIP1, SRC, MS4A15, NUDT16, KIF1C, SLC22A6, OR10G7, ZNF92, COL1A1, USP54, SAMD9, PTGDR, ZNF224, CALHM5, SRGN, IL36G, RBFOX2, VSIG10L, RASA2, IFITM1, RBMS1, IL16, FGF10, LOC729305, UPB1,
PAGE2B, FLJ21408, MUSTN1, MS4A4A, TP53INP2, LOC493754, SCGB2B2, CDH26, PXN, CCR1, EGFL8, ZNF99, DSP, TPT1P13, LRCOL1, AHSP, MRGPRF, S1PR4, XAF1, RPRD2, WFDC8, ZNF479, TLR2, OR14C36, KLHL17,
SLC7A11, C1S, LRCH2, RPL17P50, GPR6, CASKIN2, CCL19, DEFB129, AMN, KRTAP8-1, KIAA0319L, CCL14, YME1L1, DRICH1, NFAT5, ZNF813, RAX2, WNT9B, HBB, PGM5, GOLGA6L5P, ARSI, UBN2, MYCT1, UFL1,
PLA1A, KDR, SLC13A4, COL1A2, SIDT1, P4HA3, TWIST2, EVA1A, AHNAK, COX7B, TCEAL8, VPS29, TIMD4, RBMS3, KRIT1, MDP1, FOSB, IFNA4, ARL4C, CNDP1, CD164L2, AKAP1, SCO1, LINC02880, TEK,
PROCR, SAMD10, COL18A1, RETN, CDSN, ARHGEF15, RNASE1, FAM162B, CASP4, ZNF829, ANKRD36BP2, MYMK, SLC4A1, TRPM5, PLCL1, MYO5C, OLFML3, TGFBR2, CSTF2T, DSE, TM4SF1, SLC6A4, CCSER2, SCRT1, PRDM5,
H3C13, COG3, RASGRP3, GADD45A, CAVIN1, GOLGA6L9, CASP12, TNFRSF11A, CCDC57, ERN2, MSX1, TMEM88, CHPF2, EBF3, ZEB1, PRPH, SLC38A4, SSUH2, CILK1, SIPA1L2, PCDHGA5, ACTG2, STOML3, ADRB1, TFEC,
COL6A6, MYH14, CEP63, TNMD, C1QA, NRG2, PKN2, LSM8, HMGB1P16, VASP, DNAJB7, CD36, LTB, FOXD2, CCDC88A, GCNT2, LOC100128843, ADGRF5P2, MTSS1, PABPC5, HBM, OTOS, PPBP, IPMK, FOXD4,
GOLGA8J, ZNF600, TBC1D8B, NIBAN1, GIPR, NACAD, KCNE4, GPAT2, LOC100240735, ZNF652, PXDN, CDX4, PCOLCE, ADGRA2, FYTTD1, HBA1, CCN4, GMFG, FOS, MGP, PDZK1IP1, MVB12B, MYO1B, ERAP1, PHEX,
CDK14, MITD1, SH3BGRL, PPM1L, TMEM14B, IGFBP4, NLK, FAM135B, ARHGAP27P1, TMEM37, NETO2, MYOF, LY96, CCL8, ETV3, TRGV5, CWC22, MIER1, KCNK17, YPEL2, ECSCR, ANKRD36BP1, OR5H6, C1orf116, TRABD2B,
HIGD2B, TRAM2-AS1, ATAD1, TRIM41, FLT1, CYP1A2, IL11RA, APOL5, ZDHHC17, GPIHBP1, SHQ1, SMAD1, SP7, RLF, CD300C, ULBP1, DDR2, CIMAP1C, TOR1B, KRTAP10-3, ACKR3, SQOR, P3H3, IL18R1, ESF1,
ERO1B, METTL4, GUCY2F, SRP72, PTGDS, FIRRE, LYPLA1, NET1, H3-4, JUNB, PPP4R3A, ZNF627, ADH1A, BRINP2, AOC3, ZNF695, LOC100288367, MYSM1, DPM3, SLF2, CFH, CYBB, SERINC5, WNT16, LAMC3,
ISLR, PPIL4, CA2, CRIPTO, ZNF345, CCDC66, HCP5, IQCF6, RAB2B, ANXA2R, ZNF280D, ZNF385A, MCC, LHFPL7, ELN, ZNF440, CCDC68, GPALPP1, NANOGP1, ZNF56P, SCARA5, H4C5, ZNF326, ZNF709, PAMR1,
TPRKB, BTN1A1, KRTAP19-1, LINC02875, SHROOM1, CORIN, SPCS3, FOXF1, FGFR1, PRCD, OR4D2, PFN2, WSB1, PLRG1, ERC2-IT1, GJC3, ANKRD7, LRIF1, BPIFA1, KCNJ5, SCGB3A1, RAB13, RAB11FIP2, BMP6, SOCS3,
GZMB, SULT1C2, LINC02381, PLAC9, GIPC2, HBA2, TENT5C, IGFBP1, CD109, MESTIT1, SCGB1D4, ZFP69B, ZNF275, PTPN6, ZNF764, NKAPD1, GBP5, PLA2G4A, WWTR1, TEX101, GPNMB, NMI, LINC00671, ZAN, ZDHHC18,
LOC100131294, L1TD1, OR51E1, PRND, CT55, SLC43A1, LRRC32, C1GALT1C1, TMEM229A, SLCO2B1, DEFB103B, GYPA, OR8J3, CDKAL1, C22orf46P, IL17B, KRTAP1-4, PCDHGA3, MECOM, NR3C1, NXPH2, FREM3, TRIM42, ELF2, TRAPPC3L,
STK32A, ZNF654, CHML, SP8, PRDM7, MINDY2, MMP14, TMEM164, THSD4, LHX1, MTUS1, NUPR1, HEY2, WFDC10B, ANP32BP1, HLTF, CASP5, SOS2, ZNF273, BARHL2, LRRC70, CGNL1, HNRNPL, RMDN1, LOC643387,
SIX1, PSMA8, FOXF2, LGALS4, LOC100131479, ITGA8, ECE1, TAMALIN, RPH3AL, NFXL1, TNFRSF10C, CELA1, KDELR3, TSPAN9, SMAD5-AS1, CAVIN4, CYP2D6, MNX1-AS1, WAS, SVEP1, KRTAP4-2, ADRA2C, ZNF536, H4C7, PLAC8,
PLEKHG7, N4BP2L2, SLAIN1, PLBD1, KTN1, PPBPP2, H2BC8, GALNT4, CMTM7, ZFP91, KCNQ4, ZNF660, RFC1, NGFR, SHISA3, KRR1, COL21A1, APOH, LZIC, SLC6A1, PTPRB, MYL9, FAM167A, RIPOR2, CCDC25,
ATP5MC2, ALAS2, DUOXA1, KIR2DS4, TNFAIP8, CACNB4, RMI1, KLRD1, RAC2, KCNS3, FKBP10, TRIM4, LOC344593, MIS12, LOC90246, SUSD4, LRMDA, GPATCH8, SLC6A20, CLIC4, UBTD2, HTR6, SMIM3, IL21R, OLFML2A,
ZNF429, SECISBP2, SLC12A2, H3-3B, ZNF677, FCMR, CABS1, SERPINB7, LYLDT1, IFITM4P, EPS8L3, SLAMF7, EYA1, SUMO4, SLU7, KLF17P1, ROCK1, RGPD4, ISM2, TAS2R45, NCF2, METTL25, LOC441454, ATAD2B, FAM133B,
ANGPT1, ERCC6L2-AS1, SDHC, STX2, SLC9A4, SLC25A24, VEGFD, LAMA4, PIBF1, FERMT1, OSR1, CSRNP3, DGKH, QRFPR, NEMF, KMT2C, FCGRT, ZNF43, TBC1D23, TTTY14, AOC4P, KCNJ2, PPP6R1, SLC25A37, QTRT2,
ZNF726, GADD45B, PRLHR, MDFIC, MEOX2, PLN, CERK, H2BC7, S100A8, ARL11, LOC100132356, CTSC, TM4SF18, KANK4, TMEM141, ZNF736, ERG, ARHGAP11B, CD244, GUCA2B, KRTAP23-1, OR8H1, CKAP4, ZNF141, LRP6,
AP5M1, ZNF66, OASL, STAT4, NEFH, ZNF426, CCR7, ZNF84, ZNF117, RNF216P1, NOD2, CDNF, H2BC6, SP140, PTGER2, CAPN12, GDF11, MAPDA, NT5DC1, CD5, GAB2, RNF144B, CDH1, ERBIN, SYCP2,
OR2V2, ILRUN, TNFRSF14, ILDR1, NAIP, ZNF444, SREK1, SMAGP, B3GNT9, ZNF529, ALKBH8, CLEC4E, HIF3A, MYO1A, H2BC9, PTMA, HBE1, MAF, TCF12, ITLN2, MGC27382, THSD7B, KRTAP20-1, FYCO1, GDAP1,
THAP1, LOC100130938, XAGE3, NEU3, LGALS9, ZNF85, BMP4, JRK, AUH, ZNF714, RAPH1, KRTAP6-1, FBXW11, LSM6, UTP3, CBLN1, FSCB, NXPH4, TOMM22, MSRB3, CELA2B, PSTPIP1, ZNF805, SLC2A1, KCNE3,
ELAPOR2, DST, FUT8-AS1, OR52A1, ZNF518A, DIPK2B, ABCC6, C9orf152, SIGLEC1, MRPS10, SH2D1A, POU2F1, GXYLT2, FGL1, CPA3, AKAP9, CYTH4, OR11H12, BATF2, SSB, ZNF880, ADH1C, EPB41L4B, DRD4, EXOC4,
CFHR3, OTUD1, CDKN2A-AS1, TMEM260, LOC100129478, SHE, BLOC1S6, FBLN2, TMEM59, SLC5A5, TUT7, WDR43, C11orf21, ZC3H11A, OGFRL1, EGR1, CARD16, MPEG1, FFAR4, EGR2, LOC730110, PEAK1, SERPINA11, KRTAP20-2, EPN3,
LOC653513, ZNF664, ZNF962P, ZNF208, ADGRL4, PARP14, AHSG, PSMA3-AS1, NDUFA9, ZNF678, LRIG2, HPX, TCL1B, SLC16A12, ECM1, FAM25C, CCDC187, ZNF251, APOL3, CHMP1B, FGD6, PAPSS2, HBZ, UHMK1, SLC24A1,
PURB, AMTN, CRCP, MGC24103, CD99P1, SAP18, MAP4K5, CIZ1, IRAG1, OR4A47, RAB2A, H2AC16, RIPK4, ENY2, CD2AP, SEMA3B, MOB4, ANGPTL4, MAB21L1, ZNF595, ZNF788P, NOTCH3, UNC5B, AFAP1L1, ZNF492,
SORCS3, ARHGAP19, SCP2D1, ARL1, RPL3L, AKAP17A, OPN4, ZNF733P, OR10A6, CCDC61, MED13, LOC644762, RAB38, NME6, NAF1, PNRC1, LOC401021, TFAM, ZNF582, GABRP, CMKLR1, REEP3, OR51S1, LRRC8B, CCDC59,
DNMT3B, SMG1, NLRC4, ITPRIPL2, VWA2, UNC80, NKG7, INHA, SECISBP2L, NOL10, MIRLET7BHG, OR4M1, FBN2, ANP32AP1, PPM1A, PRRC2C, ZNF445, TBC1D19, ZNF737, SMUG1, TXNDC15, PNISR, DNMT3A, PPP1R15A, LMAN1,
IFI16, MYLK, CGA, THSD7A, IRF6, ARHGAP9, FGFR1OP2, S100A11, PCDHB12, HACD4, CALD1, ACKR5, KRTAP19-4, CNN1, ANXA1, H3C12, TNFRSF25, NDUFS1, ID3, SCAF11, DCAF12, KRTAP21-1, CDKL3, TES, SCP2D1-AS1,
LOC440180, C21orf91, ANKRD50, ARL8B, KRTAP5-6, ODR4, NKAPP1, NPAS3, HNRNPCL1, H1-1, RANBP2, TESMIN, TPK1, ZBTB43, H2BC26, CAST, N4BP2, PLEK2, PRP4K, PATE2, CABP7, RNF139, ZNF883, IFNL3, SSC5D,
S100P, MED17, VWCE, RBBP4P1, WASHC4, ZNF416, HLA-DMB, WWP1, IFNAR1, MYOZ3, HERPUD2, MAX, ALG11, LRRC17, PECAM1, CNOT6L, TPBG, DRAM1, ZNF730, EHF, VEGFC, EPAS1, C6orf132, MNMIP1, LSMEM1,
RO60, TJP1, COLEC11, CUL5, SMAD6, GBP4, PXDC1, ZNF614, PBRM1, SLC36A4, CEP76, CSF3R, SLC39A7, KLHL9, JRKL, OFD1, HHEX, VWA7, RNF43, H2AC1, EMILIN2, ZFYVE9, ZNF292, DCN, UBR1,
ARHGAP11A, CD14, CTBS, SMAD5, SMAD4, TUBA4A, VWF, CETP, ATOSA, WIPI1, SIT1, BCL2L2, EVPL, NDUFB3, COMMD2, CARD6, ALG5, KIAA1614, OR1L3, BRD10, EDN2, FLJ44635, ZNF728, H2BC13, ANKRD49,
ZNF138, ZNF681, KRT24, CD302, TSHZ1, SIGLEC7, EFCC1, ANP32B, TMEM26, PIP5K1B, PLEK, CSNK2A3, CD1B, LIME1, KCNJ2-AS1, PGLYRP1, MSR1, TRAF6, COL26A1, MROH1, GARIN1B, PLAG1, FGD4, WNT2B, TRIM52,
CYP4A11, TOGARAM1, ZNF718, C5orf24, SLC14A1, PTGFR, CD2, ATF6, NFKBIA, ACP1, ZNF624, ZNF625, HOXB2, RDH10, METTL22, HOXC5, MGST2, CAV3, MRPL36, MTX3, FAM111B, RPL35A, TEX15, SOX2-OT, ZNF442,
H2BC10, MATN3, THUMPD2, TRAK2, MRPL13, ZNF879, ZNF468, CTNNAL1, IFITM2, FNBP1L, SAMD9L, H2BC4, TUG1, ARHGAP28, C3AR1, GTPBP8, DNAJC15, BCL2L12, SLC5A2, LINC01249, GNPDA2, RSRC1, GPR82, MTF2, NSL1,
PZP, CXCL1, TMEM109, TGS1, SPEM2, PRSS53, MBNL2, PODXL, HSD17B1, COL7A1, MBTPS2, ACTA2, NLRC5, OLFML1, DCANP1, EOGT, DLX1, SERPINB1, GPR65, ZNF91, PTCHD4, NIPBL, POM121C, H4C11, VPS4B,
EPB42, SLCO6A1, PAIP2B, HTRA3, CLDN5, SPRYD4, BMP3, CD209, PIK3C3, ATXN7, ARIH1, TAGLN, SPTLC3, TMEM255A, ARL4A, CPD, ASIP, VPS13C, TIPE2, PCGF1, ZFP57, C10orf55, CMAHP, CRLF2, CARD17P,
DNAL1, ZNF525, CD164, SENP6, DLX6, LCN9, MEI1, CBLL2, CD300LB, CTAG2, DPPA3P2, HLF, SEBOX, ANP32D, ABHD13, LINC00334, C1QTNF12, BNC2, ANKAR, SSR1, EPN1, TMEM45A, ADAM33, ECEL1, FRG2C,
MBIP, KASH5, CSAD, SPESP1, PFDN1, RIOK3, OBI1, HMCN1, TBC1D15, H4C9, LYSMD3, SCN11A, C15orf62, HMGB1P1, IFNLR1, CT45A1, SRPK1, FYB1, ORMDL2, ZNF567, LOC100190986, PCK1, SLC52A3, KLRF1, ZAP70,
TGFBI, CREBRF, PRKCI, TMEM272, PATJ, USP33, TP53AIP1, SCNN1D, RBP2, LOC100132658, LY6G6C, LOC100289026, LINC01590, MAS1L, PRR15L, WFDC12, LOC100130071, MECR, SLC38A11
